detection of biotic stimulus
Homo sapiens, Gene Ontology annotations

The series of events in which a biotic stimulus, one caused or produced by a living organism, is received and converted into a molecular signal.

Identifier: GO:0009595
Parent terms: is a response to biotic stimulus; is a detection of stimulus
Child terms with annotated genes: detection of tumor cell (3); detection of cell density (9); detection of external biotic stimulus (26)
Aspect: biological process
Evidence codes: IDA direct assay; IEA electronic annotation; TAS traceable author statement

Genes annotated directly (3):
- NLRP3 (NLR family pyrin domain containing 3): involved in, TAS PMID:15967716; IDA PMID:18604214; IEA
- NOD1 (nucleotide binding oligomerization domain containing 1): involved in, TAS PMID:15967716
- NOD2 (nucleotide binding oligomerization domain containing 2): involved in, TAS PMID:15967716

Further genes annotated to more specific terms (36):
CLEC6A, NLRC4, TRA, SCARB1, PTPRJ, TLR9, CLEC7A, PGLYRP4, TRB, NR4A1, ATF2, TLR2, CRTAM, NAIP, TSPO, SSC5D, STK3, C4B, TLR6, LATS2, PGLYRP3, HLA-DRB1, TLR4, SMO, TLR1,
LBP, PAK1, CDHR2, TREM2, FAP, HLA-A, CD1D, PGLYRP2, PGLYRP1, LY96, HLA-B
